organism homeostasis metabolism variant
Caenorhabditis elegans, WormBase phenotype annotations

Variations in the chemical reactions and pathways involved in the maintenance of a steady-state at the level of the organism compared to control.

Identifier: WBPhenotype:0000577
Parent terms: is a organism physiology phenotype
Child terms with annotated genes: organism metabolism processing variant (4378); growth variant (3022); osmotic integrity variant (181); spontaneous mutation rate increased (90); starved (16); organism environmental stimulus response variant (3008); RNAi response variant (190); protein signaling variant (4); hypersensitivity to mutagen (10); hypersensitive to laser ablation (4); hydrogen peroxide homeostasis variant (7); metal homeostasis variant (22); ascaroside biosynthesis variant (6); maintenance of gene silencing variant (215); cation homeostasis variant (2); reactive oxygen species homeostasis variant (32); protein toxicity response abnormal (1); intracellular lipid surveillance response abnormal (14)
Further genes annotated only to more specific terms: 6503

Genes whose perturbation gives this phenotype (9):
- T14B4.19 (Tantalus domain-containing protein): (allele) WBPaper00055059
- tph-1 (Biopterin-dependent aromatic amino acid hydroxylase family profile domain-containing protein): (allele) WBPaper00031915
- mig-22 (Chondroitin sulfate synthase mig-22): (RNAi) WBPaper00024879
- ZK1290.18 (ncRNA): (allele) WBPaper00031915
- alh-10 (Aldehyde dehydrogenase domain-containing protein): (RNAi) WBPaper00035962
- gst-10 (Glutathione S-transferase P 10;glutathione transferase): (RNAi) WBPaper00035962
- alh-1 (Aldehyde dehydrogenase domain-containing protein;aldehyde dehydrogenase (NAD(+))): (RNAi) WBPaper00035962
- ulp-4 (Ubiquitin-like protease 4): (allele) WBPaper00045692
- F56A4.3 (GST N-terminal domain-containing protein): (RNAi) WBPaper00035962
